Neural Tube Defect
Homo sapiens, Enrichr library GeDiPNet 2023

Set type: genes associated with a disease
Resource: http://gedipnet.bicnirrh.res.in/

Genes (34):
ZIC5, GHRL, CSF2, CDH1, SKI, MTR, PTK7, CYP1A2, PYY, MTHFD1, CECR2, NPY1R, TBXT, MTHFR, RRM1, ZIC2, INS, VANGL2, PRSS8, CCL2, GLI3, VANGL1, SHROOM3, SETBP1, GRHL3,
NAT2, BHMT, IFNG, FOLR2, MTRR, PAX3, SPINT2, FOLR1, FUZ
